# hypertrophic cardiomyopathy 12

Organism: Xenopus laevis
Source: Alliance of Genome Resources disease annotations
Evidence codes: IEA electronic annotation

A familial hypertrophic cardiomyopathy that has material basis in heterozygous mutation in the CSRP3 gene on chromosome 11p15.

Associated genes (1):
- csrp3.L (cysteine and glycine rich protein 3 L homeolog): implicated via orthology, IEA based on CSRP3 (Hsa)

Identifier: DOID:0110318
Synonyms: cardiomyopathy familial hypertrophic 12; CMH12
Parent terms: is a familial hypertrophic cardiomyopathy
